Organism: Homo sapiens
Source: GenCC gene-disease validity submissions

Genes (1):
- NYX (nyctalopin): strong (x-linked, Labcorp Genetics (formerly Invitae)) PMID:11062471 PMID:11062472; definitive (x-linked, G2P) PMID:11062471 PMID:11062472; strong (x-linked, PanelApp Australia) PMID:11062471 PMID:11062472

Disease: congenital stationary night blindness 1A
Identifier: MONDO:0010690
